Organism: Mus musculus
Source: miEAA, miRTarBase mature

microRNAs (3):
- mmu-miR-495-3p
- mmu-miR-1192
- mmu-miR-3065-5p

microRNA set: Extl1
